hsa-miR-4484
Homo sapiens, Harmonizome dataset TargetScan Predicted Nonconserved microRNA Targets

Link: http://www.targetscan.org/cgi-bin/targetscan/vert_70/targetscan.cgi?mirg=hsa-miR-4484
Set type: microRNA
Association: target gene-microRNA associations predicted using nonconserved miRNA seed sequences
Measurement: association by computational motif search

Genes (270):
AFAP1, KRT80, PPP1R18, SLC1A2, TMEM184B, YBX1, CTAGE6, POLR1C, ADAM8, PSD3, NME4, IER3, DMAC2L, AGO3, SULT4A1, RPA1, R3HDM1, EXD2, ANLN, DHX57, P2RY10, TMED2, NYAP2, NPM1, STRN,
RETSAT, TMEM38A, SUCO, TRAK2, HSD11B1L, MAGI3, DDX17, AATF, SPTBN1, LAMB3, SNX1, GATAD1, EID2B, TADA2B, UBASH3A, KRTAP15-1, UNC5D, INSR, SCARB1, TCEAL7, MRPL41, PCDHB3, RASSF3, RAB7A, ZNF792,
SLC38A10, DCPH1, CEP170, FETUB, AMOT, MFSD11, CCT6A, RCN1, CNDP1, RBPMS2, HOXC5, TMEM164, PPP1R14B, PTCD3, MLLT10, FRMD6, BPHL, RSL24D1, RAP2A, IRX5, C19orf53, KIF2C, ERLIN2, MTHFS, KIF22,
SEC22C, ST20-MTHFS, FOXD4L6, CDC5L, DUSP5, COPS8, ZCCHC10, FKRP, FOXF1, FOXD4L3, PYROXD1, MTHFD2, PTPN20, SLC25A30, VAT1L, LEMD3, APIP, MEP1A, RNPC3, GLUD2, BCKDHB, MYF6, NIT1, ATM, ZBTB24,
MAT1A, CYRIB, NHLH1, CNOT4, MLF1, NUP160, ANXA1, PSMA1, GPATCH2L, LRFN2, TFPI2, TM2D2, ZMPSTE24, AADACL4, MATCAP1, EEPD1, OTULIN, HDIP1, CC2D2A, H2BC21, SERPINB2, EHD4, DPP9, ANO1, TAF13,
ASPH, PCDHB4, NT5E, GALNT1, NSUN4, ZNF326, KIF14, IDO2, GBA3, AIP, RUFY3, NCAM1, OSMR, SH3D19, ARPC3, PDCD2, UBE2NL, KBTBD11, TBC1D28, IRS2, VAPB, WLS, PATL2, ING3, HOMEZ,
CLEC4M, RWDD2A, DCLK3, GUCY1B1, CLXN, SLC37A4, FSIP1, OLFM2, ZNF197, DOK5, RIMBP3, PPP2R3C, TREML2, RECQL, RIMBP3B, RIMBP3C, TMEM35B, NAP1L1, TBK1, PDCD1LG2, TM9SF1, RABAC1, FOXO3, SPRYD4, ZNF98,
HECTD3, CUL2, MLF2, ENPEP, BABAM2, ZNF492, SEH1L, OTC, RCAN2, CFC1, CARMIL1, ADSS2, CCDC144NL, ZNF596, ZNF696, PDYN, IFNW1, ZNF639, SPMIP4, CRCP, EIF4A2, PRR15L, ZNF253, MRPS6, CEP162,
SPO11, SOCS5, SRP9, MIEF2, PLCL1, GLI2, IDS, MYADM, SLCO1B3, EXOC2, ZNF107, NEUROD1, ADIPOQ, PABPN1, FHL2, BCL2L2-PABPN1, HDAC9, RHOU, ENPP2, SON, CPB2, TDRKH, TUBGCP3, OPRM1, GOSR2,
CCN2, ZNF100, PAPOLA, PROSER2, TXN2, C2orf80, CYP4V2, FCGR2C, LRP1B, ZSWIM2, P2RY1, PFAS, PTPRA, ANXA13, FFAR3, RHOBTB1, GPRC5B, KLHL29, SLC30A10, ACP6, LIMK2, EHMT1, ETS2, CTSS, AVPR2,
TNFRSF9, ACHE, CYP1B1, PSPC1, MYLK4, FERMT2, PALM3, DHX9, H2AJ, RIT2, MAP3K7CL, ZNF565, ARL14EP, ZNF587B, RFX6, PDLIM5, TINAG, CD69, ZNF283, UBA2
